Organism: Homo sapiens
Source: Harmonizome dataset HPO Gene-Disease Associations
Set type: phenotype
Association: gene-phenotype associations by mapping disease genes to disease phenotypes
Measurement: association by data aggregation

Genes (287):
ABAT, ACO2, ACTB, AHDC1, AHI1, AKT3, ALX3, ALX4, AMER1, AMPD2, AMT, ANKRD11, AP4B1, ARFGEF2, ARHGAP31, ARID1A, ARID1B, ARL13B, ARNT2, ARX, ASNS, ASPM, ASXL1, ATL1, ATRX,
B3GALNT2, B3GLCT, B3GNT1, B9D1, B9D2, BAZ1B, BCOR, BMP4, BRAF, BUB1, BUB1B, BUB3, C12orf57, C2CD3, CC2D2A, CD96, CDON, CEP290, CEP41, CEP57, CHD7, CHL1, CHMP1A, CILK1, CLIP2,
CLP1, CNTN4, COG4, COL4A1, COX7B, CPLANE1, CPT2, CRBN, CREBBP, CRH, CRPPA, CSPP1, CTNNB1, CYP2U1, DARS1, DCHS1, DCX, DDHD2, DDX59, DHCR24, DHCR7, DIS3L2, DOCK7, DPYD, DYNC1H1,
DYNC2H1, DYNC2I1, DYNC2I2, EARS2, EFNB1, EHMT1, ELN, EMX2, EPG5, ERCC6, ERLIN2, FA2H, FAT4, FBXL4, FGFR1, FGFR2, FH, FIG4, FKRP, FKTN, FLII, FLVCR2, FOXG1, GABRD, GBA2,
GCSH, GDF1, GFM1, GJC2, GLDC, GLI2, GLI3, GLUL, GNAO1, GPC3, GPC4, GPSM2, GPX4, GTF2I, GTF2IRD1, HCCS, HESX1, HIBCH, HIC1, HRAS, HSD17B4, HYLS1, IBA57, IER3IP1, IFT80,
IGBP1, INPP5E, KAT6B, KCNAB2, KCNQ2, KCNT1, KCTD7, KIF2A, KIF5C, KIF7, KIFBP, KRAS, L1CAM, LARGE1, LETM1, LIG4, LIMK1, LMNB1, LRP2, LYRM7, MBTPS2, MCPH1, MED12, MEF2C, MID1,
MIPOL1, MKS1, MLH1, MOCS1, MOCS2, MOGS, MPLKIP, MRPS16, MRPS22, MSH2, MSH6, MTRFR, NAA10, NDE1, NELFA, NEXMIF, NFIX, NPHP1, NSD1, NSD2, NSUN2, NT5C2, OFD1, OTX2, PAFAH1B1,
PCNT, PDHA1, PDHX, PDYN, PEX1, PHGDH, PIEZO2, PIGA, PIK3R2, PMS2, PNKP, POLR3A, POMGNT1, POMGNT2, POMK, POMT1, POMT2, PORCN, PRDM16, PROKR2, PRRX1, PSAP, PSAT1, PTCH1, PTDSS1,
PYCR1, QARS, RAB18, RAB23, RAB3GAP1, RAB3GAP2, RAI1, RB1, RECQL4, RFC2, RMND1, RNU4ATAC, RPGRIP1, RPGRIP1L, RPS6KA3, RXYLT1, SALL1, SEMA3E, SEPSECS, SETBP1, SHANK3, SHH, SIX3, SIX6, SKI,
SLC12A6, SLC25A19, SLC35A2, SLC6A8, SLC9A6, SMARCA4, SMARCB1, SMARCE1, SNAP29, SNIP1, SOX11, SOX2, SOX3, SPG11, SPTAN1, STAMBP, STXBP1, TAF2, TARS2, TBC1D20, TBL2, TCF4, TCTN1, TCTN2, TECPR2,
TMCO1, TMEM138, TMEM216, TMEM231, TMEM237, TMEM67, TMEM70, TRAPPC9, TREM2, TSC1, TSC2, TUBA1A, TUBB2A, TUBB2B, TUBB3, TYR, TYROBP, UBE3B, UPF3B, VAX1, VIPAS39, VPS33B, VPS53, VTI1A, WDPCP,
WDR35, WDR62, WDR81, WNT3, YWHAE, ZBTB18, ZBTB20, ZDHHC9, ZEB2, ZFYVE26, ZNF423, ZSWIM6

Gene list: aplasia/hypoplasia of the corpus callosum
Absence or underdevelopment of the corpus callosum. (Human Phenotype Ontology, HP_0007370)
Link: http://compbio.charite.de/hpoweb/showterm?id=HP:0007370
